# hsa-miR-548l

Organism: Homo sapiens
Source: DIANA-TarBase v9

Targets supported by HITS-CLIP (5):
- TENM3 (teneurin transmembrane protein 3)
- EMSY (EMSY transcriptional repressor, BRCA2 interacting)
- SSB (small RNA binding exonuclease protection factor La)
- TRIM39-RPP21 (TRIM39-RPP21 readthrough)
- TRIM39 (tripartite motif containing 39)

Targets supported by HITS-CLIP, PAR-CLIP (1):
- MEF2A (myocyte enhancer factor 2A)

Targets supported by PAR-CLIP (183):
CNOT6, ZBTB34, FOXJ3, WDR91, AKT2, SLC16A4, ZBTB20, PGBD4, SREK1IP1, SMC5, CEP68, HMGN3, NSD1, SIK2, CCNB1, ARF6, ZBTB18, TRIB1, SYNRG, ZDHHC5, NUP210, EFCAB14, KLHL36, MAPK6, CENPQ,
SLC16A7, OBI1, UBE2G1, NAXD, TXNL1, MYB, RICTOR, ITPR3, PPIL4, EDEM3, ZBTB38, PTCH1, IFI44L, PRKAR1A, CCT4, RERE, MEF2C, DRAM2, HOOK3, PARP1, WDR33, RSRC2, RASA1, RAB3GAP1, UBE3C,
LARP4, BRWD1, CPEB2, FBXO8, LNPEP, KHDC4, ACAP2, FGF2, RAB8B, TMBIM4, PFKM, PPP1CB, CLIC4, BUB1, ZNF430, PPP1CC, ATG3, CD48, ZNF254, TCEANC, ZNF43, SMAD7, TIA1, ITM2A, TRMT10C,
ABR, CKAP4, PPP3CA, TNRC6C, FBXL5, AP3M1, DDIT4, SNTB2, RLF, HECTD1, ACBD3, CANX, RPL15, USP9X, ARPC5, RBPJ, FHIP1B, SMARCE1, TBL1XR1, RABGAP1L, GET4, ARHGAP12, FBXW7, MAPK1, BAZ2A,
PCM1, RBM12, NFIB, USP31, EPM2AIP1, RPS6KA5, CASP3, SSBP1, RGS1, RSRP1, MBNL1, NR2C2, MBD2, MOSMO, PPP1R12A, UBE2R2, SLC38A2, IL2RB, MINDY2, ATG5, CCNT2, TP53BP1, MAPK8, WAPL, BHLHE22,
FSTL5, FAM117A, NFE2L2, NAA15, OGT, ABCE1, SLC25A36, CAPN2, ACTB, VIRMA, ATP13A3, S1PR2, HAPSTR1, TRIP11, NR2F6, ABCD3, UBR3, GLCCI1, OTUD1, ARID1A, EFR3A, NFIA, SEC24A, DR1, CPSF7,
KPNA1, MAP4, SF3A3, NCOA7, DCAF13, CSNK1G3, FAM76B, TOB1, SMAD4, CNOT1, PDCD10, STXBP3, CRK, PRKAA1, SAMD4B, SRSF5, SGPP2, FZD3, STK38, MRPS35, ARL8B, STARD7, RXRB, BNIP2, MSANTD4,
MYLIP, DEK, UBXN4, DYRK1A, GID8, PIKFYVE, CAMSAP2, CDC123

Targets supported by qCLASH (2):
MT-ND4L, SLC35F5
